# TF downregulated following 1 month treatment of rats at 1000 ng/kg/day, TF gene regualtoin in CV region

Organism: Homo sapiens
Source: Enrichr library Enrichr Users Contributed Lists 2020
Set type: gene lists contributed by users
Resource: https://maayanlab.cloud/Enrichr

Up-regulated or higher (61):
- HLX (H2.0 like homeobox)
- SMAD3 (SMAD family member 3)
- ARID5B (AT-rich interaction domain 5B)
- BTG2 (BTG anti-proliferation factor 2)
- ZNF23 (zinc finger protein 23)
- MYRF (myelin regulatory factor)
- FOXQ1 (forkhead box Q1)
- NR1D1 (nuclear receptor subfamily 1 group D member 1)
- TGIF1 (TGFB induced factor homeobox 1)
- CDC5L (cell division cycle 5 like)
- NFKB2 (nuclear factor kappa B subunit 2)
- ETS2 (ETS proto-oncogene 2, transcription factor)
- AEBP1 (AE binding protein 1)
- KLF2 (KLF transcription factor 2)
- KLF3 (KLF transcription factor 3)
- NR1D2 (nuclear receptor subfamily 1 group D member 2)
- FOSL2 (FOS like 2, AP-1 transcription factor subunit)
- JUND (JunD proto-oncogene, AP-1 transcription factor subunit)
- SOX13 (SRY-box transcription factor 13)
- EGR1 (early growth response 1)
- BCL6 (BCL6 transcription repressor)
- CREBL2 (cAMP responsive element binding protein like 2)
- GRHL1 (grainyhead like transcription factor 1)
- MAFF (MAF bZIP transcription factor F)
- ETS1 (ETS proto-oncogene 1, transcription factor)
- SOX17 (SRY-box transcription factor 17)
- NR4A1 (nuclear receptor subfamily 4 group A member 1)
- CDX2 (caudal type homeobox 2)
- MAFK (MAF bZIP transcription factor K)
- ZNF22 (zinc finger protein 22)
- TCF7L2 (transcription factor 7 like 2)
- ZBTB4 (zinc finger and BTB domain containing 4)
- CREB3 (cAMP responsive element binding protein 3)
- XBP1 (X-box binding protein 1)
- KLF9 (KLF transcription factor 9)
- ATF3 (activating transcription factor 3)
- FOXA3 (forkhead box A3)
- TFCP2L1 (transcription factor CP2 like 1)
- HOXA5 (homeobox A5)
- HES1 (hes family bHLH transcription factor 1)
- NRG1 (neuregulin 1)
- KLF4 (KLF transcription factor 4)
- DLX3 (distal-less homeobox 3)
- POU3F1 (POU class 3 homeobox 1)
- MEIS2 (Meis homeobox 2)
- KLF6 (KLF transcription factor 6)
- HEYL (hes related family bHLH transcription factor with YRPW motif like)
- NFE2L2 (NFE2 like bZIP transcription factor 2)
- ATF5 (activating transcription factor 5)
- RELB (RELB proto-oncogene, NF-kB subunit)
- RUNX3 (RUNX family transcription factor 3)
- EHF (ETS homologous factor)
- ELK3 (ETS transcription factor ELK3)
- NR5A2 (nuclear receptor subfamily 5 group A member 2)
- MXD1 (MAX dimerization protein 1)
- NFKB1 (nuclear factor kappa B subunit 1)
- ZNF367 (zinc finger protein 367)
- JUN (Jun proto-oncogene, AP-1 transcription factor subunit)
- EGR2 (early growth response 2)
- CSRNP1 (cysteine and serine rich nuclear protein 1)
- STAT6 (signal transducer and activator of transcription 6)
